Organism: Homo sapiens
Source: Harmonizome dataset GeneRIF Biological Term Annotations
Set type: biological term
Association: gene-biological term associations from literature-supported statements describing functions of genes
Measurement: association by literature curation

Genes (628):
CCR1, ACTA2, CLASP1, SLC2A10, XRCC1, IL13, LAMC2, IL12B, ITLN1, HBE1, BTRC, MX1, SPINK1, MBL2, TARDBP, HFE, FN1, CLDN1, FGFR2, VCP, LARGE1, GLO1, EIF2AK3, HSP90B1, PPP6C,
IFNAR1, IDH2, BCL2L1, OXTR, NQO1, MMP21, GLP1R, GSTP1, IFNA1, MAPK1, NFE2L2, AQP4, XAF1, CHEK2, CRH, MYH9, IDH1, PRMT7, HLA-A, SOCS3, SRI, FCGRT, LOXL2, NOS3, OPRD1,
S100P, TRPM6, TLR8, KLRK1, MMP8, NFATC4, SMAD7, MEIS1, XBP1, MYC, HLA-C, TPP1, PARK16, FCRL3, REL, CYP1B1, SCARB1, IL12RB1, MCL1, TERT, NRXN1, LAMA3, KIR2DS1, TRIM56, SRD5A2,
ABL1, GHRL, VKORC1, CCND1, MIR149, CD1D, MUTYH, GRIN2B, FCN2, FOLR1, CAPN10, MAP2K5, NOD2, SCNN1G, GNB3, LHCGR, RAD51B, FLT3, BCR, PPARGC1A, PDZK1IP1, BAG1, AR, PAM, MKI67,
POU5F1, LPL, NRP1, AGTR1, IL10, TGFB1, SLC19A1, SLC2A1, SERPINA3, EPO, APOL1, TCF7L2, TNF, ATM, PON2, MUC13, IL4, PITX3, CRP, CRHR2, ITGAM, THEMIS2, NTNG2, FCGR3A, TRB,
CYP17A1, JAK1, SREBF1, IQGAP1, PLG, ERBB3, GPC5, MUC5B, CXCL10, HMOX1, PRKAB1, RAF1, CDKN2A, PON1, CYP27B1, IL3, FLT1, CNDP1, CFTR, TLR2, ADAM33, IGHMBP2, LTB4R, CACNA1A, MAP3K1,
PTPRC, MYBPC3, CHAT, MIR137, MIR499A, MAPK14, BID, HYMAI, ABCC1, MME, FLG, PTEN, ADCY5, CYP2C19, P2RY1, DNMT3A, IGFBP2, GGPS1, HSPA1A, SLC1A1, ADRB2, APLNR, JAK2, MST1R, GABRA5,
BIRC3, HTRA1, ADCY3, TAP1, LCK, TIMP1, HNF4A, ACE, GRIN2A, ERLIN2, LTA, MIR125B2, ALK, ADRB1, HMGCR, MMP14, BCL9, SRD5A1, TRD, HAVCR2, WFDC2, MGMT, CD81, MYO1A, NAT2,
TNFRSF11B, CYP11B2, SLC18A1, ITGA2, SFTPA1, HHEX, RARRES2, RARA, OCA2, STK10, GRM4, CHI3L1, BPIFA1, COMT, MIR146A, PADI4, PPP1R1B, OAS1, NLRP3, SCN5A, MECP2, INS, MYLK, DRD2, CD80,
FOXO1, HAVCR1, RELA, MT-ND3, BDNF, PKM, NPM1, PLPP3, ABCG2, CASP9, GZMB, BHMT, CTNNB1, FDPS, GSTM1, SLC4A1, RTKN, PDCD1, MICA, PRSS1, AURKB, MAP2K2, LOXL4, TRAF1, S100A4,
GMIP, OGG1, PTH, TBX1, CTNNBL1, MTRR, PRNP, C5, SLC18A2, ENPP2, GIPR, MCF2L2, HRAS, IFNAR2, APLN, CLDN5, CXCR4, CEBPA, PPARG, CD46, BRAF, TLR7, CD86, TMEM18, OPRM1,
MECOM, CTTN, HLA-DQA1, IGFBP7, SOD2, STK11, ERBB4, NRG1, SEPTIN12, SLC6A4, TGFB2, JUN, KLK7, ADH1B, FRZB, ABCA4, IRAK3, CDKN2B, IL5, FCER1A, ERAP2, C1QA, XYLT1, SCNN1B, PLCD1,
POLR1H, LPA, DEPDC1B, HSPA5, PLPP2, DRD1, SLC30A8, NCOA7, CASR, ABCB1, EXT2, IL23R, NOS1, GSK3B, PRF1, MYH11, AGER, TNFSF4, IL4R, FGB, CYP19A1, ENPP4, GABRB3, PKLR, HIF1A,
EPAS1, ARHGEF12, NGB, GNB2, MIR98, HSD11B1, KIF11, IDE, BASP1, SOD1, DRD3, SDHA, PARK7, ITGB4, DDAH2, GATA2, CCL3, MAPT, NBN, GRM3, RGS5, MADD, MAD2L1, RNASE7, CDC42,
APC, CLU, PLCB2, LY96, HLA-DPB1, MICB, PECAM1, GAPDH, NQO2, COL3A1, IFNG, CETP, IL36RN, APOM, PICALM, ZNF804A, MMP1, RETN, TOPBP1, PTPN22, HMCN1, MMP2, AKAP13, WT1, KCNH2,
H19, IGF2BP2, PNPLA3, IL18, TGFBR1, DRD4, MC4R, EGFR, CFH, ITGB3, CD40, KRAS, MAP2K1, PML, MIR23B, BIRC5, CYP11A1, ERCC6, MALT1, CISH, IL6, ATG16L1, ENPP1, FOS, EGLN2,
DISC1, FKBP4, MAD1L1, PDX1, ADSS2, CTLA4, TYMS, APOA5, NTNG1, PLCE1, ALOX5AP, IL7R, VEGFA, CFP, ELAC2, PLOD1, IL2RA, TUBB3, BNIP3, ADH7, ADIPOQ, FEN1, SH2B1, TYRO3, MDM4,
SLC11A1, TREX1, MIR222, CABIN1, TFRC, CALR, PLA2G7, LRP5, APOE, ABCC10, CYP1A1, GLIS3, CHRNB3, TRA, C1GALT1, CDH1, CNTNAP5, PIK3CA, PLAGL1, MC5R, BRAP, MAPDA, MAML2, GBA1, CYP2C9,
DDC, UIMC1, IL1A, MTHFR, FCGR2A, RAB27A, CTNND1, NFKBIL1, PRKAG2, PSG11, HLA-G, TLR3, MMP15, SELE, VHL, IRGM, CCL2, PTGS2, MTOR, CHRNA6, FOXP3, FGFR4, BDKRB2, CDKN1A, AGT,
PTPRS, NPPA, CYP1A2, SCN1A, CPA1, MAOA, DAOA, GSTT1, RRAS, ABRAXAS1, CYP46A1, NANOG, LGALS3, TIMELESS, FASLG, RORA, VIM, MS4A2, MLH1, TP53, IRF6, ERBB2, NTRK2, TOP1MT, TOP1,
ADH1C, DBH, ICAM1, LOXL3, GRK5, TPH1, GIP, MOBP, AKT1, HTR2A, BCL10, IGF2R, ERAP1, ARMS2, STAT3, RHOA, CYP2E1, IL9, ADIPOR1, CRHR1, LOXL1, TMEM127, PTK2, XRCC2, CNR2,
PALB2, MSH2, IRF5, DLG1, FH, JUND, STAT4, KCNN3, SCGB1A1, LOX, DNM1, MIR196A2, MVP, GAD2, NAIP, UNC13D, CXCL8, LTC4S, FOXP2, CD44, MCHR1, CCL5, MIF, CYP11B1, HCRTR1,
APOA2, CD28, CD14, IFNGR2, LTB4R2, TNFRSF25, NKX2-5, NFKB1, CA9, IL1B, HPRT1, CDKAL1, HOXA9, APOA1, CARD11, ALOX12, MTNR1B, AURKA, NCAM1, PSMB5, MDGA1, MET, MMP16, FGGY, GABRG2,
ARRB2, SLC6A3, HSPA4, PGR, ADRA2A, KIT, PARP1, SPI1, PLP1, RAD51, SOCS1, LAMB3, HLA-DRB1, IGF1R, VDR, HLA-DQB1, ELMO1, IFIH1, SIGIRR, HLA-E, TRPM2, BRCA2, FTO, OCLN, MMP7,
ANGPTL4, UCP2, ENO2, RANBP9, TNFSF10, NR3C1, CCR5, ESR1, FYN, MORF4L1, DCC, TYMP, ATP1B1, PDCD6IP, C3, HSPB1, CDC25B, BRCA1, NPSR1, XRCC3, TLR4, MDM2, RGS4, ATXN2, CLDN3,
GNB1, CTCF, BTBD9

Set: confer
